Organism: Homo sapiens
Source: miEAA, HMDD precursor

microRNAs (4):
- hsa-mir-342
- hsa-mir-206
- hsa-mir-99b
- hsa-mir-330

microRNA set: Costello Syndrome
